GO term: regulation of mitophagy
Species: Macaca mulatta
Database: Gene Ontology annotations
Description: Any process that modulates the frequency, rate or extent of macromitophagy.
Identifier: GO:1901524
Synonyms: regulation of macromitophagy
Parent terms: is a regulation of macroautophagy; is a regulation of autophagy of mitochondrion
Regulates: regulates mitophagy
Child terms with annotated genes: negative regulation of mitophagy (7); positive regulation of mitophagy (17); regulation of type 2 mitophagy (10)
Aspect: biological process
Evidence codes: IEA electronic annotation

Genes annotated directly: involved in, IEA (8):
BNIP3L VDAC1 SREBF1 DNM1L PARL CTTN FBXW7 FKBP8

Further genes annotated to more specific terms (23):
UBE2A, PRKN, MUL1, CERS1, AMBRA1, PPTC7, ATP5IF1, EIF2AK1, VPS13C, FBXL4, SLC25A4, HK2, DELE1, FBXO7, HTRA2, TSPO, VPS13D, HUWE1, HTT, HDAC6, TOMM7, USP30, PINK1
